photoperiodism
Homo sapiens, Harmonizome dataset GO Biological Process Annotations 2025

Any process that results in a change in state or activity of an organism (in terms of movement, secretion, enzyme production, gene expression, etc.) as a result of detection of, or exposure to, a period of light or dark of a given length, measured relative to a particular duration known as the 'critical day length'. The critical day length varies between species. (Gene Ontology, GO_0009648)

Link: http://amigo.geneontology.org/amigo/term/GO:0009648
Set type: biological process
Association: gene-biological process associations from curated gene annotations
Measurement: association by literature curation

Genes (23):
- RBM4B (RNA binding motif protein 4B)
- PER3 (period circadian regulator 3)
- PPP1CC (protein phosphatase 1 catalytic subunit gamma)
- PPP1CB (protein phosphatase 1 catalytic subunit beta)
- CRY1 (cryptochrome circadian regulator 1)
- CLOCK (clock circadian regulator)
- BHLHE40 (basic helix-loop-helix family member e40)
- TP53 (tumor protein p53)
- PPP1CA (protein phosphatase 1 catalytic subunit alpha)
- CRTC1 (CREB regulated transcription coactivator 1)
- LOC102724428 (salt inducible kinase 1B (putative))
- PDE6B (phosphodiesterase 6B)
- CRY2 (cryptochrome circadian regulator 2)
- ID2 (inhibitor of DNA binding 2)
- USP2 (ubiquitin specific peptidase 2)
- ATOH7 (atonal bHLH transcription factor 7)
- MTA1 (metastasis associated 1)
- PML (PML nuclear body scaffold)
- PER2 (period circadian regulator 2)
- PER1 (period circadian regulator 1)
- RBM4 (RNA binding motif protein 4)
- FBXL3 (F-box and leucine rich repeat protein 3)
- OPN5 (opsin 5)
